GAGE1 (Homo sapiens): relations recorded in curated interaction databases

GAGE1 interacts with APP (BioGRID) [PMID 21832049]; GAGE2D (BioGRID) [PMID 33961781]; GAGE8 (BioGRID) [PMID 33961781]; GMCL1 (IntAct/BioGRID) [PMID 25416956, 32296183, 33961781]; GRB2 (IntAct) [PMID 7798267]; IREB2 (BioGRID) [PMID 33961781]; MCM8 (BioGRID) [PMID 33961781]; MEOX2 (IntAct/BioGRID) [PMID 25416956]; MIPEP (BioGRID) [PMID 33961781]; PAXX (BioGRID) [PMID 33961781]; PRKG1 (BioGRID) [PMID 33961781]; SHC1 (IntAct) [PMID 7798267]; SNX1 (BioGRID) [PMID 33961781]; SNX5 (BioGRID) [PMID 33961781]; THUMPD3 (BioGRID) [PMID 33961781]; UBB (BioGRID) [PMID 33961781].